Organism: Danio rerio
Source: ZFIN single-gene phenotypes, by affected structure or process
Aspect: zebrafish anatomy

Genes whose perturbation gives this phenotype (1):
- scxa (scleraxis bHLH transcription factor a): (absent) scxa<kg170/kg170> (AB) ZDB-PUB-190518-9

Phenotype: rib of vertebra 5
Rib that articulates with the parapophysis of the fifth centrum.
Identifier: ZFA:0005542
Parent terms: is a rib
